Gene list: regulation of skeletal muscle adaptation
Species: Homo sapiens
Database: Harmonizome dataset GO Biological Process Annotations 2025
Description: Any process in which skeletal muscle adapts, with consequent modifications to structural and/or functional phenotypes, in response to a stimulus. Stimuli include contractile activity, loading conditions, substrate supply, and environmental factors. These adaptive events occur in both muscle fibers and associated structures (motoneurons and capillaries), and they involve alterations in regulatory mechanisms, contractile properties and metabolic capacities. (Gene Ontology, GO_0014733)
Link: http://amigo.geneontology.org/amigo/term/GO:0014733
Set type: biological process
Association: gene-biological process associations from curated gene annotations
Measurement: association by literature curation

Genes (3):
- CAMK2G (calcium/calmodulin dependent protein kinase II gamma)
- ACTN3 (actinin alpha 3)
- CAMK2B (calcium/calmodulin dependent protein kinase II beta)
